DISEASE OF ANATOMICAL ENTITY (part 2 of 3)
Homo sapiens, Enrichr library Jensen DISEASES Experimental 2025

Set type: genes associated with a disease
Resource: http://diseases.jensenlab.org/

Genes, continued:
GNAI1 GNAI2 GNAI3 GNAO1 GNAQ GNAS GNAT1 GNAT2 GNAZ GNB1 GNB1L GNB2 GNB3 GNB4 GNG10 GNG13 GNG14 GNG2 GNG8 GNGT2 GNL1 GNL2 GNL3 GNPDA1 GNPNAT1
GNRH1 GNS GOLGA1 GOLGA3 GOLGA6A GOLGA6L4 GOLGA8F GOLGA8N GOLIM4 GOLPH3 GOLPH3L GON4L GOPC GORAB GOSR2 GOT1 GP1BA GP1BB GP2 GP6 GPA33 GPAA1 GPAM GPANK1 GPATCH1
GPATCH11 GPATCH2 GPATCH2L GPATCH8 GPBAR1 GPBP1L1 GPC2 GPC5 GPD1 GPHA2 GPHRA GPN1 GPNMB GPR108 GPR137 GPR139 GPR141 GPR143 GPR149 GPR150 GPR153 GPR158 GPR160 GPR162 GPR174
GPR176 GPR18 GPR183 GPR19 GPR22 GPR25 GPR27 GPR3 GPR31 GPR32 GPR35 GPR37 GPR37L1 GPR4 GPR62 GPR65 GPR68 GPR78 GPR87 GPR88 GPRC5A GPRC5B GPRC5D GPRC6A GPS1
GPS2 GPSM1 GPSM3 GPX3 GPX4 GPX5 GPX6 GRAMD1A GRAMD1B GRAMD2B GRB10 GRB14 GRB2 GRB7 GREB1 GREM1 GREM2 GRHL1 GRHL2 GRHL3 GRIA1 GRIA4 GRID2 GRID2IP GRIFIN
GRIK1 GRIK2 GRIK3 GRIK4 GRIN1 GRIN3B GRINA GRK2 GRK3 GRK5 GRK6 GRK7 GRM3 GRM4 GRM5 GRM8 GRN GRP GRPEL2 GRSF1 GRTP1 GSAP GSDMA GSDMB GSDMC
GSK3A GSPT1 GSR GSS GSTCD GSTM1 GSTM2 GSTM3 GSTM4 GSTM5 GSX2 GTF2A1 GTF2A1L GTF2A2 GTF2E2 GTF2H4 GTF2H5 GTF2I GTF2IRD1 GTF2IRD2 GTF3C1 GTF3C2 GTF3C5 GTPBP1 GTPBP2
GTPBP3 GUCA1C GUCD1 GUCY1A1 GUCY1B1 GUCY2C GUCY2D GUK1 GVQW3 GYPC GZMB GZMH H1-0 H1-1 H1-2 H1-3 H1-4 H1-5 H1-6 H1-8 H2AC1 H2AC11 H2AC12 H2AC13 H2AC14
H2AC15 H2AC16 H2AC17 H2AC20 H2AC21 H2AC4 H2AC6 H2AC7 H2AC8 H2AJ H2AX H2AZ1 H2AZ2 H2BC1 H2BC10 H2BC11 H2BC12 H2BC13 H2BC14 H2BC15 H2BC17 H2BC21 H2BC3 H2BC4 H2BC5
H2BC6 H2BC7 H2BC8 H2BC9 H3-3B H3C1 H3C10 H3C11 H3C12 H3C14 H3C15 H3C4 H3C6 H3C7 H3C8 H4C1 H4C11 H4C12 H4C13 H4C14 H4C15 H4C2 H4C3 H4C4 H4C5
H4C6 H4C7 H4C8 H4C9 H6PD HAAO HACD2 HACE1 HACL1 HADH HAGHL HAL HAMP HAND2 HAO1 HAP1 HAPLN1 HAPLN4 HARBI1 HAS1 HAUS4 HAUS6 HAUS8 HAVCR1 HAX1
HBA1 HBA2 HBEGF HBM HBP1 HBQ1 HBS1L HBZ HCAR1 HCFC1 HCFC2 HCK HCN1 HCN3 HCN4 HCRT HCRTR1 HCST HDAC10 HDAC4 HDAC7 HDAC8 HDAC9 HDDC2 HDDC3
HDGF HDGFL1 HDGFL3 HDLBP HEATR1 HEATR3 HEATR5B HEBP1 HECTD4 HELZ2 HEMGN HEPHL1 HERC1 HERC2 HERC4 HERPUD1 HERPUD2 HES3 HES4 HES5 HEXIM1 HEXIM2 HEY2 HEYL HFE
HGF HGFAC HGH1 HGS HHEX HHIP HHIPL1 HHIPL2 HHLA2 HIBADH HIBCH HIC1 HIF3A HIGD1A HIGD1B HILPDA HINFP HINT1 HINT2 HIP1 HIP1R HIPK1 HIPK2 HIPK4 HIRIP3
HIVEP2 HJURP HK1 HK3 HKDC1 HLA-A HLA-B HLA-C HLA-DMA HLA-DMB HLA-DOA HLA-DOB HLA-DPA1 HLA-DPB1 HLA-DQA1 HLA-DQA2 HLA-DQB2 HLA-DRA HLA-DRB1 HLA-DRB5 HLA-F HLA-G HLCS HLF HLX
HMBS HMCN1 HMCN2 HMG20B HMGA1 HMGA2 HMGB4 HMGCLL1 HMGCS1 HMGCS2 HMGN2 HMGN3 HMGN4 HMGXB4 HMOX1 HMX1 HNF1A HNF1B HNF4A HNF4G HNRNPA0 HNRNPA2B1 HNRNPAB HNRNPC HNRNPM
HNRNPUL1 HOMER2 HORMAD1 HORMAD2 HOXA1 HOXA10 HOXA11 HOXA13 HOXA2 HOXA3 HOXA4 HOXA5 HOXA6 HOXA7 HOXA9 HOXB1 HOXB13 HOXB2 HOXB3 HOXB4 HOXB5 HOXB6 HOXB7 HOXB8 HOXB9
HOXC10 HOXC11 HOXC12 HOXC13 HOXC4 HOXC5 HOXC6 HOXC8 HOXC9 HOXD1 HOXD10 HOXD11 HOXD12 HOXD13 HOXD3 HOXD4 HOXD8 HOXD9 HP HPCAL4 HPDL HPGDS HPN HPR HR
HRAS HRK HRNR HS1BP3 HS3ST3A1 HS3ST6 HSCB HSD11B1 HSD17B1 HSD17B11 HSD17B12 HSD17B13 HSD17B14 HSD17B2 HSD17B4 HSD17B6 HSD17B7 HSD17B8 HSD3B7 HSF1 HSF2 HSF5 HSP90AB1 HSPA12A HSPA12B
HSPA1A HSPA1B HSPA1L HSPA2 HSPA4 HSPA6 HSPB6 HSPB7 HSPB9 HSPBP1 HSPD1 HSPE1 HSPG2 HSPH1 HTATSF1 HTD2 HTR1A HTR1E HTR3A HTR3B HTR3C HTR3D HTR3E HTR4 HTRA1
HUS1B HYAL1 HYAL2 HYAL3 HYDIN HYI HYKK HYOU1 HYPK IBA57 IBSP IBTK ICA1L ICAM1 ICAM3 ICAM4 ICAM5 ICMT ICOS ICOSLG ID3 ID4 IDE IDH1 IDH2
IDUA IER2 IER3 IFFO1 IFI16 IFI30 IFI35 IFI6 IFIH1 IFIT2 IFIT3 IFITM1 IFITM10 IFITM2 IFITM3 IFITM5 IFNA1 IFNA13 IFNA2 IFNA5 IFNA6 IFNA8 IFNAR1 IFNAR2 IFNE
IFNG IFNGR2 IFNK IFNL1 IFNL2 IFNL3 IFNLR1 IFRD2 IFT122 IFT140 IFT172 IFT20 IFT27 IFT43 IFT46 IFT54 IFT81 IGF1 IGF1R IGF2 IGF2BP1 IGF2BP2 IGF2BP3 IGF2R IGFBP1
IGFBP2 IGFBP3 IGFBP5 IGFBP7 IGFN1 IGSF10 IGSF11 IGSF3 IHH IK IKBKE IKZF1 IKZF2 IKZF3 IKZF4 IL10 IL10RB IL11 IL11RA IL12A IL12B IL12RB1 IL12RB2 IL13 IL15RA
IL16 IL17A IL17B IL17F IL17REL IL18R1 IL18RAP IL19 IL1A IL1B IL1R1 IL1R2 IL1RAPL1 IL1RN IL2 IL20 IL20RB IL21 IL21R IL22RA1 IL23A IL23R IL25 IL26 IL27
IL2RA IL2RB IL2RG IL3 IL31 IL33 IL33R IL34 IL36A IL36B IL36G IL36R IL36RN IL37 IL38 IL4 IL4R IL5 IL6 IL6R IL7R ILDR1 ILF3 ILRUN IMPA1
IMPDH1 IMPDH2 IMPG1 IMPG2 INA INAFM2 INAVA INCENP INF2 ING4 ING5 INHBA INHBB INHBC INHBE INKA1 INKA2 INMT INO80E INPP1 INPP5A INPP5B INPP5D INPP5E INPP5F
INPP5J INPP5K INS INS-IGF2 INSC INSL3 INSL4 INSL6 INSR INSRR INSYN2B INTS10 INTS11 INTS12 INTS13 INTS2 INTS4 INTS5 INTS8 IP6K1 IP6K2 IP6K3 IPCEF1 IPMK IPO4
IPO9 IPPK IQCB1 IQCE IQCF1 IQCF2 IQCF3 IQCF5 IQCH IQCK IQCN IQGAP1 IQSEC1 IQUB IRAK1 IRAK1BP1 IREB2 IRF1 IRF2 IRF2BP1 IRF2BP2 IRF2BPL IRF3 IRF4 IRF5
IRF6 IRF7 IRF8 IRF9 IRGC IRGM IRS2 IRX1 IRX3 IRX4 IRX5 ISCA2 ISCU ISG15 ISG20 ISG20L2 ISL2 ISLR ISLR2 ISOC1 ISOC2 IST1 ISYNA1 ITGA1 ITGA11
ITGA2 ITGA2B ITGA4 ITGA6 ITGA7 ITGA8 ITGA9 ITGAD ITGAL ITGAM ITGAV ITGAX ITGB1BP2 ITGB3 ITGB5 ITGB6 ITGB8 ITIH1 ITIH2 ITIH3 ITIH4 ITLN1 ITLN2 ITPK1 ITPKA
ITPKB ITPKC ITPR1 ITPR2 ITPR3 ITPRID1 ITSN1 ITSN2 IVD IYD IZUMO1 IZUMO3 IZUMO4 JADE2 JAG1 JAK1 JAK2 JAK3 JAKMIP2 JAML JARID2 JAZF1 JCAD JDP2 JMJD1C
JMJD4 JMJD8 JOSD1 JOSD2 JPH1 JPH2 JPH3 JPT1 JPT2 JRK JRKL JSRP1 JTB JUND JUP KALRN KANK1 KANK2 KANK3 KANSL1 KAT2A KAT5 KAT6B KAT7 KAT8
KATNA1 KATNAL1 KATNB1 KAZN KBTBD12 KBTBD4 KBTBD8 KCNA2 KCNA3 KCNA4 KCNAB1 KCNAB2 KCNAB3 KCNC1 KCNC3 KCND3 KCNE1 KCNE2 KCNF1 KCNG1 KCNH2 KCNH4 KCNH5 KCNH6 KCNH7
KCNIP1 KCNIP2 KCNIP4 KCNJ1 KCNJ11 KCNJ13 KCNJ2 KCNJ3 KCNJ4 KCNJ5 KCNJ6 KCNJ8 KCNK13 KCNK16 KCNK17 KCNK18 KCNK3 KCNK4 KCNK5 KCNK6 KCNK7 KCNK9 KCNMA1 KCNMB1 KCNN1
KCNN2 KCNN3 KCNN4 KCNQ1 KCNQ2 KCNQ5 KCNS3 KCNT1 KCNT2 KCNU1 KCP KCTD1 KCTD10 KCTD11 KCTD13 KCTD14 KCTD17 KCTD19 KCTD20 KCTD21 KCTD6 KCTD8 KCTD9 KDELR2 KDELR3
KDM1B KDM2A KDM3A KDM4B KDM4C KDM5A KDM6B KDM7A KDM8 KDR KDSR KEAP1 KEL KHDC4 KHDRBS2 KIAA0319L KIAA0513 KIAA0586 KIAA0930 KIAA1143 KIAA1210 KIAA1328 KIAA1549 KIAA1614 KIAA1671
KIAA1755 KIAA2012 KIAA2013 KIF11 KIF12 KIF13A KIF14 KIF15 KIF16B KIF18B KIF1A KIF1B KIF20A KIF21B KIF24 KIF25 KIF26B KIF3A KIF3B KIF3C KIF5A KIFAP3 KIFC1 KIFC3 KIN
KIR2DL1 KIR2DL4 KIR3DL1 KIR3DL2 KIRREL2 KIRREL3 KISS1R KITLG KIZ KL KLB KLC1 KLC2 KLC3 KLF10 KLF11 KLF12 KLF13 KLF14 KLF15 KLF2 KLF3 KLF4 KLF5 KLF7
KLF8 KLHDC10 KLHDC4 KLHDC7B KLHDC8B KLHL10 KLHL17 KLHL21 KLHL22 KLHL24 KLHL25 KLHL26 KLHL27 KLHL29 KLHL3 KLHL33 KLHL38 KLHL42 KLHL7 KLHL8 KLHL9 KLK1 KLK15 KLK2 KLK3
KLK4 KLK5 KLK6 KLKB1 KLRB1 KLRC1 KLRC2 KLRC3 KLRC4 KLRD1 KLRF1 KLRK1 KMT2A KMT2D KMT2E KMT5A KMT5C KNCN KNDC1 KNL1 KNOP1 KNSTRN KPNA1 KPNA2 KPNA3
KPNA4 KPNA7 KPNB1 KPRP KPTN KRABD1 KREMEN1 KRI1 KRR1 KRT12 KRT16 KRT17 KRT18 KRT20 KRT222 KRT23 KRT24 KRT3 KRT39 KRT4 KRT40 KRT5 KRT6A KRT6B KRT6C
KRT71 KRT72 KRT73 KRT74 KRT75 KRT78 KRT79 KRT8 KRT82 KRT84 KRT85 KRTAP1-1 KRTAP1-3 KRTAP1-4 KRTAP1-5 KRTAP10-1 KRTAP10-2 KRTAP11-1 KRTAP2-1 KRTAP2-2 KRTAP2-3 KRTAP21-1 KRTAP21-2 KRTAP21-3 KRTAP3-1
KRTAP3-2 KRTAP3-3 KRTAP5-1 KRTAP5-2 KRTAP5-3 KRTAP5-5 KRTAP5-6 KRTAP7-1 KRTAP8-1 KRTCAP2 KRTCAP3 KSR1 KSR2 KXD1 KYAT1 KYNU L1CAM L2HGDH L3MBTL2 L3MBTL3 L3MBTL4 LACC1 LACTB2 LAG3 LAGE3
LAIR1 LAIR2 LAMA1 LAMA3 LAMA5 LAMB1 LAMB2 LAMB3 LAMC1 LAMC2 LAMC3 LAMP1 LAMTOR2 LAMTOR3 LAMTOR4 LAP3 LARGE1 LARGE2 LARP4B LARS2 LAT2 LATS1 LAX1 LAYN LBH
LBHD1 LBHD2 LBX1 LCAT LCE1A LCE1B LCE1C LCE1D LCE1E LCE1F LCE2A LCE2B LCE2C LCE2D LCE3A LCE3B LCE3C LCE3D LCE3E LCE4A LCE5A LCE6A LCN9 LCOR LCORL
LCP2 LCTL LDAH LDHAL6B LDHD LDLR LDLRAD3 LDLRAD4 LEF1 LEKR1 LEMD1 LEMD2 LEMD3 LENEP LENG1 LENG8 LEP LEPR LEPROT LETM1 LETM2 LEUTX LFNG LGALS1 LGALS8
LGI3 LGI4 LGMN LGR5 LGR6 LHCGR LHFPL5 LHPP LHX2 LHX3 LHX6 LHX9 LIAS LIF LIFR LIG4 LILRA4 LILRA5 LILRA6 LILRB2 LILRB3 LILRB5 LIMA1 LIMD1 LIME1
LIMK1 LIN28A LIN28B LIN37 LIN54 LINGO1 LINGO2 LINGO3 LINGO4 LIPA LIPC LIPJ LIPT2 LITAF LIX1 LKAAEAR1 LLGL1 LLGL2 LMAN1L LMAN2 LMBR1 LMBRD1 LMF1 LMF2 LMNA
LMNB2 LMNTD2 LMO1 LMO4 LMO7 LMOD1 LMOD3 LMTK1 LMTK2 LMX1A LMX1B LNPEP LNPK LNX1 LONRF2 LOX LOXHD1 LOXL1 LOXL2 LOXL4 LPA LPAR1 LPAR2 LPAR5 LPCAT2
LPCAT3 LPIN1 LPIN3 LPL LPO LPP LPXN LRAT LRATD1 LRBA LRCOL1 LRFN1 LRFN2 LRFN3 LRIG1 LRIG2 LRIG3 LRIT3 LRMDA LRP1 LRP10 LRP12 LRP2 LRP2BP LRP3
LRP4 LRP5 LRPAP1 LRPPRC LRRC10 LRRC10B LRRC17 LRRC18 LRRC2 LRRC23 LRRC25 LRRC26 LRRC28 LRRC3 LRRC31 LRRC32 LRRC34 LRRC36 LRRC37A LRRC37A2 LRRC37B LRRC3C LRRC43 LRRC45 LRRC46
LRRC4B LRRC56 LRRC66 LRRC7 LRRC71 LRRC72 LRRC74A LRRC74B LRRC75B LRRC8A LRRFIP1 LRRFIP2 LRRIQ4 LRRK1 LRRK2 LRRN1 LRRN2 LRRN4 LRRTM3 LRRTM4 LRSAM1 LSAMP LSM1 LSM2 LSM3
LSM4 LSM5 LSM7 LSM8 LSMEM2 LSP1 LSR LSS LST1 LTA LTA4H LTB LTB4R LTB4R2 LTBP1 LTBP2 LTBP3 LTBP4 LTBR LTF LTK LTO1 LTV1 LUC7L LURAP1L
LXN LY6G5B LY6G5C LY6G6C LY6G6D LY6G6F LY6K LY75 LY86 LY9 LYL1 LYN LYNX1 LYPD2 LYPD5 LYPLAL1 LYRM2 LYRM4 LYRM7 LYRM9 LYSMD1 LYSMD3 LYST LYVE1 LYZ
LYZL1 LYZL4 LZTFL1 LZTR1 MAB21L1 MAB21L2 MAB21L4 MACF1 MACROD1 MACROD2 MACROH2A1 MAD1L1 MAD2L1 MAD2L1BP MADD MAF MAF1 MAFB MAFF MAFG MAGEC1 MAGEC2 MAGEC3 MAGI1 MAGI2
MAGI3 MAGOHB MAIP1 MAJIN MAL2 MALL MALSU1 MAML2 MAML3 MAMSTR MAN1B1 MAN2A1 MAN2A2 MAN2B1 MANBA MANEAL MANF MANSC4 MAP1B MAP1LC3A MAP1S MAP2K1 MAP2K2 MAP2K4 MAP2K5
MAP2K6 MAP3K1 MAP3K11 MAP3K14 MAP3K20 MAP3K21 MAP3K6 MAP3K7 MAP3K7CL MAP3K8 MAP3K9 MAP4 MAP4K2 MAP4K5 MAP6 MAP6D1 MAP7D1 MAP9 MAPK11 MAPK12 MAPK13 MAPK14 MAPK3 MAPK8IP1 MAPK8IP2
MAPK8IP3 MAPK9 MAPKAP1 MAPKAPK2 MAPKAPK5 MAPRE1 MAPT MARCHF1 MARCHF10 MARCHF11 MARCHF2 MARCHF7 MARCHF8 MARF1 MARK3 MARK4 MARS1 MARS2 MARVELD3 MAS1L MASP2 MAST2 MAST3 MAST4 MAT2A
MATN1 MATR3 MAU2 MAX MB21D2 MBD1 MBD2 MBD3 MBD3L3 MBD5 MBD6 MBIP MBL2 MBLAC1 MBNL1 MBOAT7 MBP MBTD1 MC1R MC4R MCAT MCC MCCD1 MCF2 MCF2L
MCHR1 MCL1 MCM10 MCM3 MCM3AP MCM5 MCM7 MCM8 MCM9 MCMDC2 MCPH1 MCRIP2 MCU MCUB MCUR1 MDC1 MDFI MDFIC2 MDGA1 MDK MDM2 MDM4 MDN1 MDP1 ME2
ME3 MEAF6 MEAK7 MECOM MECP2 MED11 MED12 MED12L MED13L MED15 MED16 MED21 MED22 MED24 MED28 MED30 MED4 MED6 MED8 MEDAG MEF2B MEFV MEGF11 MEGF6 MEGF9
MEI1 MEI4 MEIOB MEIS1 MEIS3 MELTF MEMO1 MEN1 MEOX1 MEOX2 MEPCE MEPE MERTK MESD MESP1 MESP2 MEST MET METAP1D METRN METRNL METTL15 METTL18 METTL22 METTL26
METTL2B METTL6 MEX3A MEX3B MEX3C MEX3D MFAP1 MFAP2 MFF MFHAS1 MFN1 MFN2 MFSD12 MFSD6 MGA MGAM MGAT5 MGAT5B MGLL MGME1 MGMT MGP MGST3 MIA MIA3
MICAL2 MICAL3 MICALL2 MICB MICOS10 MICU2 MICU3 MIEF2 MIEN1 MIER3 MIF MIF4GD MIGA1 MIIP MILR1 MIMS1 MINAR2 MINDY1 MINDY2 MINDY3 MINDY4 MINK1 MIOX MIP MIPEP
MIPOL1 MIS12 MISO1 MISP MITF MKLN1 MKNK1 MKRN1 MKRN2 MKRN2OS MLC1 MLEC MLF1 MLF2 MLH1 MLH3 MLIP MLKL MLLT10 MLLT11 MLLT3 MLLT6 MLN MLPH MLST8
MLX MLXIP MLXIPL MMAB MMACHC MMD MMEL1 MMP1 MMP10 MMP11 MMP12 MMP13 MMP14 MMP15 MMP2 MMP20 MMP24 MMP24OS MMP27 MMP3 MMP7 MMP8 MMP9 MMS22L MN1
MNAT1 MNS1 MNT MNX1 MOAP1 MOB1B MOB2 MOB3A MOB3B MOB3C MOB4 MOBP MOCOS MOCS3 MOG MON1A MORC3 MORC4 MORF4L1 MORN1 MORN5 MOSPD3 MOV10 MOV10L1 MPDU1
MPEG1 MPG MPHOSPH6 MPHOSPH9 MPI MPIG6B MPL MPND MPO MPP3 MPPED2 MPRIP MPST MPV17 MPV17L MPV17L2 MPZL2 MPZL3 MR1 MRAS MRC1 MRC2 MREG MRGPRD MRGPRE
MRGPRF MRGPRG MRLN MRM1 MRM2 MRM3 MROH1 MROH2A MROH7 MROH9 MRPL10 MRPL11 MRPL12 MRPL14 MRPL18 MRPL19 MRPL20 MRPL23 MRPL24 MRPL28 MRPL33 MRPL34 MRPL36 MRPL37 MRPL38
MRPL4 MRPL49 MRPL51 MRPL52 MRPL55 MRPL9 MRPS14 MRPS17 MRPS18A MRPS18B MRPS21 MRPS22 MRPS25 MRPS27 MRPS28 MRPS30 MRPS31 MRPS35 MRPS6 MRPS7 MRRF MRTFA MRTFB MSGN1 MSH5
MSI2 MSL1 MSL2 MSLN MSMB MSMP MSR1 MSRA MSRB1 MSRB3 MST1 MST1R MSTO1 MSX1 MSX2 MTA2 MTA3 MTAP MTBP MTCH1 MTCH2 MTCL1 MTCP1 MTERF1 MTERF2
MTERF3 MTERF4 MTF1 MTF2 MTFR2 MTHFD1 MTHFD1L MTHFR MTHFSD MTLN MTMR11 MTMR2 MTMR3 MTMR4 MTMR7 MTMR9 MTNR1B MTOR MTPAP MTR MTRF1L MTSS1 MTSS2 MTTP MTUS1
MTX1 MTX2 MUC1 MUC12 MUC17 MUC20 MUC21 MUC22 MUC3A MUC4 MUC5AC MUC5B MUC6 MUC7 MUCL1 MUCL3 MUS81 MUSK MUSTN1 MUTYH MVB12A MVB12B MVD MVK MVP
MX1 MX2 MXD1 MXD3 MXRA8 MYADM MYADML2 MYB MYBBP1A MYBPC2 MYBPC3 MYBPHL MYC MYCBP MYCN MYDGF MYEOV MYH11 MYH13 MYH15 MYH6 MYH7 MYH7B MYH8 MYH9
MYL10 MYL2 MYL3 MYL4 MYL6 MYL6B MYL7 MYMK MYMX MYNN MYO15A MYO15B MYO16 MYO18B MYO19 MYO1A MYO1B MYO1C MYO1D MYO1E MYO1F MYO1G MYO1H MYO6 MYO9B
MYOC MYOCD MYOCOS MYOD1 MYOG MYOM3 MYORG MYOT MYOZ1 MYPN MYPOP MYRF MYRFL MYSM1 MYT1 MYZAP MZB1 MZF1 N4BP2 N4BP2L1 N4BP2L2 N4BP3 NAA10 NAA25 NAA38
NAA80 NAALADL1 NAALADL2 NAB1 NAB2 NABP1 NABP2 NACA NACA2 NACAD NACC1 NAGLU NAGPA NANOG NANOGNB NANOS2 NANOS3 NANS NAPA NAPEPLD NAPSA NARS1 NARS2 NASP NAT2
NAV1 NAV2 NAXD NBAS NBEA NBEAL1 NBL1 NBN NBPF3 NCALD NCAN NCAPD2 NCAPG NCAPG2 NCAPH2 NCBP1 NCCRP1 NCDN NCEH1 NCF1 NCF2 NCF4 NCK1 NCK2 NCKAP5
NCKIPSD NCMAP NCOA1 NCOA2 NCOA4 NCOA5 NCOA6 NCOA7 NCOR2 NCR1 NCR2 NCR3 NCR3LG1 NCS1 NDC1 NDE1 NDFIP1 NDOR1 NDRG1 NDRG2 NDST2 NDST3 NDST4 NDUFA10 NDUFA11
NDUFA12 NDUFA13 NDUFA2 NDUFA3 NDUFA7 NDUFA8 NDUFAF1 NDUFAF3 NDUFAF6 NDUFAF8 NDUFB1 NDUFB10 NDUFB3 NDUFB6 NDUFB7 NDUFB9 NDUFC2-KCTD14 NDUFS2 NDUFS3 NDUFS6 NEB NEBL NECAB3 NECTIN2 NEDD4
NEDD4L NEDD8 NEDD9 NEFL NEGR1 NEIL2 NEK1 NEK10 NEK3 NEK4 NEK5 NEK6 NEK9 NELFB NELFCD NELFE NEMP1 NEMP2 NEO1 NEU1 NEU2 NEU4 NEURL1 NEURL1B NEURL2
NEURL4 NEUROD2 NEUROD4 NEUROD6 NEUROG3 NEXN NF1 NFAT5 NFATC1 NFATC2 NFATC3 NFE2L1 NFE2L3 NFIA NFIB NFIC NFIX NFKB1 NFKB2 NFKBIA NFKBID NFKBIE NFKBIL1 NFKBIZ NFS1
NFU1 NFX1 NFYA NFYB NGDN NGF NGFR NGRN NHEJ1 NHLH2 NHLRC1 NHLRC2 NHP2 NIBAN2 NIBAN3 NICN1 NID1 NID2 NIM1K NIN NINJ1 NINJ2 NINL NIPAL1 NIPAL3
NIPAL4 NIPBL NIPSNAP2 NIPSNAP3A NIPSNAP3B NISCH NIT1 NKAIN4 NKAPL NKD1 NKIRAS1 NKIRAS2 NKPD1 NKX2-2 NKX2-3 NKX2-5 NKX2-6 NKX2-8 NKX3-1 NKX6-1 NKX6-2 NLGN1 NLGN2 NLGN3 NLK
NLRC5 NLRP1 NLRP10 NLRP12 NLRP2 NLRP6 NLRP7 NLRX1 NMB NMBR NME1 NME2 NME4 NME5 NME7 NME8 NME9 NMNAT2 NMRAL1 NMT1 NMT2 NNMT NOA1 NOB1 NOBOX
NOC2L NOC3L NOD2 NOG NOL10 NOL11 NOL12 NOL4 NOL4L NOL6 NOL7 NOL9 NOLC1 NOM1 NONO NOP2 NOP9 NOS1 NOS2 NOS3 NOSIP NOTCH1 NOTCH2 NOTCH4 NOTUM
NOVA1 NOVA2 NOX4 NOXA1 NOXO1 NPAS2 NPAS3 NPAS4 NPAT NPB NPBWR2 NPC1 NPC2 NPEPPS NPFFR2 NPHP1 NPHS1 NPIPA5 NPIPB13 NPIPB7 NPIPB8 NPIPB9 NPLOC4 NPM1 NPM2
NPM3 NPNT NPPA NPPB NPR2 NPR3 NPRL2 NPRL3 NPTX1 NPTXR NPW NQO1 NQO2 NR1D1 NR1D2 NR1H2 NR1H3 NR1H4 NR1I3 NR2C1 NR2C2 NR2C2AP NR2E3 NR2F2 NR2F6
NR3C1 NR3C2 NR4A1 NR4A2 NR5A1 NR5A2 NR6A1 NRAP NRARP NRBF2 NRBP1 NREP NRF1 NRG1 NRG4 NRIP1 NRIP3 NRM NRN1L NRP2 NRROS NRTN NRXN2 NSD1 NSD2
NSD3 NSF NSG2 NSL1 NSMAF NSMCE1 NSMCE2 NSMCE4A NSMF NSRP1 NSUN3 NSUN6 NSUN7 NT5C NT5C1A NT5C1B NT5C2 NT5C3B NT5DC1 NT5DC2 NT5DC3 NT5DC4 NTHL1 NTM NTN1
NTN3 NTN4 NTN5 NTPCR NTRK1 NTRK2 NTSR2 NUAK2 NUB1 NUBP1 NUBPL NUCB2 NUCKS1 NUDT11 NUDT15 NUDT17 NUDT18 NUDT19 NUDT2 NUDT22 NUDT3 NUDT5 NUDT6 NUDT7 NUF2
NUGGC NUMBL NUP107 NUP160 NUP205 NUP210L NUP214 NUP37 NUP42 NUP43 NUP50 NUP62CL NUP85 NUP88 NUP93 NUP98 NUPR1 NUPR2 NUSAP1 NUTF2 NUTM2A NUTM2E NWD1 NXN NXPE1
NXPE2 NXPE3 NXPE4 NXPH4 NYAP1 NYAP2 OAF OARD1 OAS1 OAS2 OAS3 OASL OAZ1 OAZ2 OAZ3 OBP2A OBP2B OCA2 OCEL1 OCIAD1 OCIAD2 OCM2 OCSTAMP ODAM ODAPH
ODF1 OGA OGDHL OGFOD2 OGFRL1 OIP5 OIT3 OLA1 OLFM3 OLFML1 OLFML2A OLFML3 OMA1 OMG ONECUT3 OPA1 OPA3 OPCML OPHN1 OPLAH OPN1LW OPN1MW2 OPN1MW3 OPN1SW OPRM1
OPRPN OPTN OR10A3 OR10A6 OR10C1 OR10P1 OR10Q1 OR10W1 OR11A1 OR12D2 OR12D3 OR14J1 OR1F1 OR1S1 OR1S2 OR2A1 OR2AP1 OR2B2 OR2B6 OR2C1 OR2H1 OR2H2 OR2W1 OR2Z1 OR4A47
OR4A5 OR4B1 OR4C11 OR4C15 OR4C16 OR4C3 OR4C46 OR4C5 OR4C6 OR4F21 OR4P4 OR4S1 OR4S2 OR4X1 OR4X2 OR52B2 OR52B6 OR52E4 OR52E5 OR52E6 OR52E8 OR52N1 OR52N2 OR52N4 OR52N5
OR52W1 OR56A3 OR56A5 OR56B1 OR5AP2 OR5AR1 OR5AU1 OR5B17 OR5B21 OR5M1 OR5V1 OR9A4 OR9G1 OR9G4 OR9I1 OR9Q1 OR9Q2 ORAI3 ORC2 ORC4 ORC5 ORM1 ORM2 ORMDL2 ORMDL3
OSBPL2 OSBPL5 OSBPL7 OSBPL9 OSCAR OSGEP OSGIN2 OSM OSMR OSR1 OSTM1 OTOG OTOGL OTUD3 OTUD7B OTULIN OTULINL OTX1 OVCA2 OVOL1 OVOL2 OXA1L OXER1 OXLD1 OXR1
P2RX1 P2RX2 P2RX3 P2RX6 P2RY10 P2RY12 P2RY13 P2RY14 P2RY2 P2RY6 P3H2 P3H3 P3H4 P4HA1 P4HA2 P4HTM PA2G4 PABPC4 PABPC5 PABPN1 PABPN1L PACRGL PACS1 PACSIN1 PACSIN2
PACSIN3 PADI1 PADI2 PADI3 PADI4 PADI6 PAEP PAFAH1B1 PAFAH1B2 PAFAH1B3 PAGE1 PAGE2 PAGE2B PAGE4 PAIP1 PAIP2 PAIP2B PAK2 PAK4 PAK6 PALLD PALM PALMD PAM PAM16
PAMR1 PAN2 PAN3 PANK4 PANX1 PAPOLB PAPOLG PAPPA PAQR6 PAQR8 PARD3 PARD3B PARD6A PARD6B PARD6G PARK7 PARL PARM1 PARN PARP1 PARP10 PARP12 PARP2 PARP3 PARPBP
PARS2 PARVA PARVB PASK PAWR PAX4 PAX7 PAX8 PAX9 PBK PBRM1 PBX2 PBX3 PBX4 PBXIP1 PCBD2 PCBP3 PCBP4 PCCB PCDH15 PCDH18 PCDH7 PCDH9 PCGF2 PCID2
PCIF1 PCK1 PCLO PCM1 PCMT1 PCMTD1 PCMTD2 PCNT PCNX2 PCNX3 PCOLCE PCP4L1 PCSK1 PCSK2 PCSK5 PCSK6 PCSK7 PCSK9 PCYOX1L PCYT1B PCYT2 PDCD1 PDCD11 PDCD1LG2 PDCD4
PDCD5 PDCD6IP PDE10A PDE1A PDE1C PDE2A PDE3A PDE4A PDE4B PDE4C PDE4D PDE6A PDE6D PDE6G PDE6H PDE7B PDE8A PDE8B PDE9A PDGFA PDGFB PDGFC PDGFD PDGFRA PDGFRB
PDGFRL PDHB PDHX PDIA2 PDIA3 PDIA6 PDILT PDLIM3 PDLIM4 PDLIM5 PDLIM7 PDPK1 PDS5B PDSS2 PDX1 PDXP PDZD2 PDZD8 PDZK1 PDZK1IP1 PEAK1 PEAK3 PEAR1 PEBP4 PECAM1
PECR PEF1 PELO PELP1 PEMT PER3 PERM1 PES1 PEX1 PEX10 PEX13 PEX14 PEX16 PEX26 PEX3 PEX5 PF4 PF4V1 PFDN1 PFDN2 PFDN4 PFDN5 PFDN6 PFKFB2 PFKFB3
PFKFB4 PFKL PFKM PFN1 PFN2 PFN3 PGA3 PGA4 PGA5 PGAM2 PGAM5 PGAP2 PGAP3 PGAP6 PGBD1 PGBD2 PGC PGD PGF PGGHG PGP PGPEP1 PGPEP1L PGRMC1 PHACTR1
PHACTR2 PHAX PHB2 PHC2 PHC3 PHETA1 PHF1 PHF13 PHF19 PHF20 PHF20L1 PHF21A PHF23 PHF24 PHF5A PHF7 PHGDH PHGR1 PHIP PHKG1 PHKG2 PHLDB1 PHLDB2 PHLPP1 PHLPP2
PHOSPHO1 PHRF1 PHTF1 PHTF2 PHYHIP PHYKPL PI16 PIANP PIAS3 PIAS4 PIBF1 PICK1 PID1 PIDD1 PIEZO1 PIEZO2 PIF1 PIGC PIGU PIGV PIGW PIGX PIK3C2A PIK3C2B PIK3CD
PIK3CG PIK3R1 PIK3R2 PIK3R3 PIK3R4 PIK3R5 PIK3R6 PIKFYVE PILRA PILRB PIM1 PIM3 PIN4 PINX1 PIP4K2B PIP4P1 PIP5K1A PIP5K1B PIP5K1C PIP5KL1 PIRT PISD PITPNA PITPNB PITPNC1
PITPNM2 PITX1 PITX2 PITX3 PIWIL2 PIWIL3 PJA2 PJVK PKD1 PKD1L3 PKD2 PKD2L1 PKD2L2 PKHD1 PKIA PKIB PKIG PKLR PKN1 PKN3 PKNOX2 PKP2 PKP3 PKP4 PLA1A
PLA2G12A PLA2G12B PLA2G1B PLA2G2A PLA2G2E PLA2G3 PLA2G4A PLA2G6 PLA2R1 PLAAT1 PLAC9 PLAGL2 PLAU PLB1 PLBD1 PLCB1 PLCB2 PLCB3 PLCD3 PLCE1 PLCG1 PLCG2 PLCH1 PLCH2 PLCL1
PLCL2 PLCXD2 PLD1 PLD2 PLD3 PLD4 PLEC PLEK PLEKHA1 PLEKHA2 PLEKHA3 PLEKHA5 PLEKHA7 PLEKHA8 PLEKHB2 PLEKHG1 PLEKHG4 PLEKHG6 PLEKHH2 PLEKHH3 PLEKHJ1 PLEKHM1 PLEKHM2 PLEKHN1 PLEKHS1
PLG PLGRKT PLIN2 PLIN3 PLK5 PLN PLOD1 PLPP3 PLPP5 PLPPR2 PLPPR3 PLPPR4 PLRG1 PLSCR3 PLTP PLVAP PLXNA2 PLXNA3 PLXNB2 PLXND1 PM20D1 PM20D2 PMAIP1 PMCH PMEL
PMEPA1 PMF1 PMFBP1 PML PMPCA PMPCB PMVK PNKD PNLDC1 PNLIP PNLIPRP1 PNLIPRP3 PNMA8C PNMT PNO1 PNP PNPLA1 PNPLA2 PNPLA3 PNPLA5 PNPLA7 PNPO PNPT1 POC1A POC1B
PODNL1 PODXL POFUT1 POFUT4 POGLUT1 POGLUT3 POLA1 POLD1 POLD2 POLD3 POLDIP2 POLDIP3 POLE POLG POLI POLL POLM POLR1B POLR1C POLR2A POLR2B POLR2E POLR2F POLR2L POLR2M
POLR3A POLR3B POLR3C POLR3D POLR3H POLR3K POM121C POM121L2 POMC POMT1 PON1 POP7 POPDC2 POT1 POU1F1 POU2AF1 POU2F1 POU2F2 POU2F3 POU3F1 POU4F2 POU5F1 POU5F1B POU6F2 PPA2
PPARA PPARG PPARGC1A PPARGC1B PPBP PPCDC PPCS PPDPF PPFIA1 PPFIA4 PPFIBP1 PPFIBP2 PPHLN1 PPIA PPIC PPIE PPIF PPIL1 PPIL2 PPIL4 PPIP5K2 PPL PPM1A PPM1G PPM1J
PPM1K PPM1M PPOX PPP1CB PPP1R10 PPP1R11 PPP1R12A PPP1R12B PPP1R12C PPP1R13B PPP1R14A PPP1R14B PPP1R15B PPP1R16B PPP1R17 PPP1R18 PPP1R1B PPP1R35 PPP1R37 PPP1R3A PPP1R3B PPP1R3E PPP1R42 PPP1R7 PPP1R9A
PPP2CA PPP2R1B PPP2R2A PPP2R3A PPP2R3C PPP2R5B PPP2R5C PPP3CA PPP3R1 PPP4C PPP4R3A PPP4R3B PPP4R4 PPP5C PPP6R2 PPP6R3 PPRC1 PPT2 PPWD1 PRAC1 PRAC2 PRAG1 PRAME PRC1 PRCC
PRDM1 PRDM11 PRDM12 PRDM14 PRDM16 PRDM2 PRDM6 PRDM7 PRDM8 PRDX1 PRDX3 PRDX5 PRDX6 PRELID1 PRELID3B PREX1 PRG2 PRG3 PRG4 PRICKLE1 PRICKLE4 PRIM1 PRIM2 PRIMA1 PRIMPOL
PRKAA1 PRKAA2 PRKAB1 PRKAG1 PRKAG2 PRKAG3 PRKAR1A PRKAR1B PRKAR2A PRKAR2B PRKCA PRKCB PRKCD PRKCE PRKCG PRKCH PRKCI PRKCQ PRKCSH PRKCZ PRKD1 PRKD2 PRKD3 PRKG1 PRKN
PRKRA PRL PRLH PRLHR PRM1 PRM2 PRM3 PRMT1 PRMT2IP PRMT5 PRMT8 PRND PRNP PROB1 PROCR PRODH2 PROK2 PROM1 PRORP PROS1 PROSER3 PROX1 PROX2 PROZ PRPF18
PRPF3 PRPF31 PRPF40A PRPF6 PRPF8 PRPH PRR12 PRR13 PRR14 PRR14L PRR15L PRR16 PRR19 PRR20G PRR22 PRR23A PRR23B PRR23C PRR27 PRR3 PRR5L PRR7 PRRC2A PRRC2C PRRG2
PRRG4 PRRT1 PRRT1B PRRT4 PRRX1 PRRX2 PRSS1 PRSS16 PRSS2 PRSS23 PRSS36 PRSS37 PRSS38 PRSS51 PRSS53 PRSS54 PRSS8 PRTFDC1 PRTG PRTN3 PRUNE1 PRUNE2 PRX PRXL2A PRXL2B
